GO term: metanephric tubule development
Species: Rattus norvegicus
Database: Gene Ontology annotations
Description: The progression of a metanephric tubule over time, from its initial formation to the mature structure. A metanephric tubule is an epithelial tube that is part of the metanephros.
Identifier: GO:0072170
Parent terms: is a tube development; is a metanephric epithelium development
Child terms with annotated genes: metanephric tubule morphogenesis (11); metanephric nephron tubule development (23)
Aspect: biological process
Evidence codes: IEA electronic annotation; ISO sequence orthology

Genes annotated directly (3):
- Sox9 (SRY-box transcription factor 9): involved in, IEA; ISO
- Wnt9b (Wnt family member 9B): acts upstream of or within, ISO
- Mtss1 (MTSS I-BAR domain containing 1): acts upstream of or within, ISO

Further genes annotated to more specific terms (24):
- Acat1 (acetyl-CoA acetyltransferase 1)
- Anpep (alanyl aminopeptidase, membrane)
- Aqp1 (aquaporin 1)
- Calb1 (calbindin 1)
- Cxcr2 (C-X-C motif chemokine receptor 2)
- Hes1 (hes family bHLH transcription factor 1)
- Hes5 (hes family bHLH transcription factor 5)
- Lgr4 (leucine-rich repeat-containing G protein-coupled receptor 4)
- Lrp2 (LDL receptor related protein 2)
- Osr1 (odd-skipped related transcription factor 1)
- Pax2 (paired box 2)
- Pax8 (paired box 8)
- Pkd1 (polycystin 1, transient receptor potential channel interacting)
- Pou3f3 (POU class 3 homeobox 3)
- Slc15a1 (solute carrier family 15 member 1)
- Slc15a2 (solute carrier family 15 member 2)
- Slc22a1 (solute carrier family 22 member 1)
- Slc22a6 (solute carrier family 22 member 6)
- Slc2a5 (solute carrier family 2 member 5)
- Slc4a4 (solute carrier family 4 member 4)
- Sox8 (SRY-box transcription factor 8)
- Umod (uromodulin)
- Wnt4 (Wnt family member 4)
- Wnt7b (Wnt family member 7B)
